# U6 snRNA 3'-end binding

Organism: Gallus gallus
Source: Gene Ontology annotations
Aspect: molecular function
Evidence codes: IEA electronic annotation; ISS sequence or structural similarity

Binding to a U6 small nuclear RNA (U6 snRNA) at the 3' end.

Genes annotated directly (1):
- METTL16 (methyltransferase like 16): enables, IEA; ISS

Identifier: GO:0030629
Synonyms: U6 snRNA 3' end binding
Parent terms: is a U6 snRNA binding
